Organism: Mus musculus
Source: miEAA, GO Annotations indirect mature

microRNAs (7):
mmu-miR-124-3p, mmu-miR-146a-3p, mmu-miR-146a-5p, mmu-miR-19b-3p, mmu-miR-340-5p, mmu-miR-3971, mmu-miR-5046

microRNA set: positive regulation of amacrine cell differentiation (GO:1902871)
